Organism: Candida parapsilosis CDC317
Source: Gene Ontology annotations
Aspect: biological process
Evidence codes: IEA electronic annotation

Genes annotated directly (1):
- TPK1 (cAMP-dependent protein kinase catalytic subunit TPK1): acts upstream of or within, IEA

GO term: melanin metabolic process
The chemical reactions and pathways involving melanins, pigments largely of animal origin. High molecular weight polymers of indole quinone, they are irregular polymeric structures and are divided into three groups: allomelanins in the plant kingdom and eumelanins and phaeomelanins in the animal kingdom.
Identifier: GO:0006582
Synonyms: melanin metabolism
Parent terms: is a phenol-containing compound metabolic process; is a secondary metabolic process; is a pigment metabolic process
